Gene set: MP_ABNORMAL_PERIDERM_DEVELOPMENT
Species: Mus musculus
Database: MSigDB 2026.2.Mm, Mammalian Phenotype Ontology
Description: abnormal formation of the outermost layer of the bilaminar embryonic/fetal epidermis; periderm cells emerge at approximately E9.5 and form simple squamous epithelium, the most superficial embryonic layer; these cells form the first, but temporary, embryonic permeability barrier, and are replaced by the cornified envelope, that forms during keratinocyte stratification, by E16.5
Exact source: MP:0013531

Members (5):
Fgf10 Grhl3 Irf6 Ripk4 Tgfb3
